muscle structure development (GO:0061061)
Mus musculus, miEAA, GO Annotations indirect mature

microRNAs (19):
mmu-miR-466m-3p, mmu-miR-3473a, mmu-miR-329-3p, mmu-miR-703, mmu-miR-2136, mmu-miR-185-5p, mmu-miR-1199-5p, mmu-miR-149-5p, mmu-miR-466f-3p, mmu-miR-882, mmu-miR-1983, mmu-miR-5101, mmu-miR-466o-3p, mmu-miR-124-3p, mmu-miR-466i-3p, mmu-miR-3572-3p, mmu-miR-362-3p, mmu-miR-335-3p, mmu-miR-412-3p
